fatty-acyl-CoA biosynthetic process
Macaca mulatta, Gene Ontology annotations

The chemical reactions and pathways resulting in the formation of a fatty-acyl-CoA, any derivative of coenzyme A in which the sulfhydryl group is in thiolester linkage with a fatty-acyl group.

Identifier: GO:0046949
Synonyms: fatty acyl CoA biosynthetic process; fatty-acyl-CoA anabolism; fatty-acyl-CoA biosynthesis; fatty-acyl-CoA formation; fatty-acyl-CoA synthesis
Parent terms: is a fatty-acyl-CoA metabolic process; is a acyl-CoA biosynthetic process; is a fatty acid derivative biosynthetic process
Child terms with annotated genes: long-chain fatty-acyl-CoA biosynthetic process (12)
Aspect: biological process
Evidence codes: IBA biological aspect of ancestor

Genes annotated directly (1):
- GCDH (glutaryl-CoA dehydrogenase): involved in, IBA

Further genes annotated to more specific terms (12):
- ACSL1 (acyl-CoA synthetase long chain family member 1)
- ACSL3 (acyl-CoA synthetase long chain family member 3)
- ACSL4 (acyl-CoA synthetase long chain family member 4)
- ACSL5 (acyl-CoA synthetase long chain family member 5)
- ACSL6 (acyl-CoA synthetase long chain family member 6)
- ELOVL1 (ELOVL fatty acid elongase 1)
- ELOVL3 (ELOVL fatty acid elongase 3)
- ELOVL4 (ELOVL fatty acid elongase 4)
- ELOVL5 (ELOVL fatty acid elongase 5)
- ELOVL6 (ELOVL fatty acid elongase 6)
- ELOVL7 (ELOVL fatty acid elongase 7)
- MED8 (mediator complex subunit 8)
